Phenotype: viability: normal
Species: Saccharomyces cerevisiae S288C
Database: Saccharomyces Genome Database phenotype annotations
Description: The proportion of cells in a sample that are viable, i.e. able to form colonies. Often measured by spotting aliquots of a dilution series on a plate.
Child terms with annotated genes: viability: normal (cincreasin) (1)

Genes whose perturbation gives this phenotype (3):
- SEC9 (Sec9p): reduction of function, classical genetics PMID:26446795
- SIR3 (chromatin-silencing protein SIR3): reduction of function, classical genetics PMID:26399229
- MCM1 (transcription factor MCM1): reduction of function, classical genetics PMID:12509445

Further genes annotated to more specific terms (1):
- BUB2 (Bub2p)
